GO term: protein dimerization activity
Species: Aspergillus nidulans FGSC A4
Database: Gene Ontology annotations
Description: The formation of a protein dimer, a macromolecular structure consists of two noncovalently associated identical or nonidentical subunits.
Identifier: GO:0046983
Parent terms: is a protein binding
Child terms with annotated genes: protein homodimerization activity (4); protein heterodimerization activity (26)
Aspect: molecular function
Evidence codes: IEA electronic annotation

Genes annotated directly: enables, IEA (28):
ANIA_00396 ANIA_01114 ANIA_01298 ANIA_02392 ANIA_02398 ANIA_02415 ANIA_02609 ANIA_02811 ANIA_04269 ANIA_04793 ANIA_05078 ANIA_05415 ANIA_06252 ANIA_06295 ANIA_06558 ANIA_06945 ANIA_06952 ANIA_07170 ANIA_07553 ANIA_07661 ANIA_07734 ANIA_08271 ANIA_08710 ANIA_10132 ANIA_10884
ANIA_10889 cicE rlmA

Further genes annotated to more specific terms (30):
- grpE (mitochondrial nucleotide exchange factor MGE1)
- ANIA_04894 (SAGA histone acetyltransferase complex subunit SPT7)
- ANIA_03061 (AAA family ATPase VPS4)
- ANIA_10317 (TBP-associated factor 8 family protein)
- ANIA_02769 (putative transcription initiation factor TFIID subunit 12)
- ANIA_11056 (transcription initiation factor TFIID subunit 11 family protein)
- hhtA (histone H3)
- htbA
- ANIA_10643 (uncharacterized protein)
- nctA (negative cofactor 2 transcription regulator complex subunit BUR6)
- ANIA_10721 (RNA methylation protein TRM112)
- htaA
- ANIA_00598 (CENP-S family protein)
- ANIA_00719 (transcriptional regulator SPT3)
- ANIA_04752 (uncharacterized protein)
- nctB (negative cofactor 2 transcription regulator complex subunit NCB2)
- ANIA_02307 (uncharacterized protein)
- hhfB
- hapE (CCAAT-binding factor complex subunit HapE)
- hhfA
- cbfA (putative CBF/NF-Y family transcription factor)
- ANIA_01514 (Myb-like DNA-binding domain protein)
- ANIA_00957 (uncharacterized protein)
- ANIA_08232 (TATA-binding protein-associated factor TAF6)
- htz1 (histone H2AZ)
- ANIA_01353 (putative transcription initiation factor TFIID subunit 13)
- ANIA_00794 (chromatin modification protein)
- ANIA_06554 (histone H3 family protein)
- ANIA_00153 (putative MYB DNA binding protein (Tbf1))
- ANIA_05451 (ubiquitin domain-containing protein DSK2)
